microRNA set: IQCJ-SCHIP1
Species: Homo sapiens
Database: miEAA, NPInter mature

microRNAs (7):
hsa-miR-140-3p, hsa-miR-141-3p, hsa-miR-200a-3p, hsa-miR-29a-3p, hsa-miR-29b-2-5p, hsa-miR-29c-3p, hsa-miR-582-3p
